Organism: Homo sapiens
Source: miEAA, miRWalk GO mature

microRNAs (37):
- hsa-miR-1-3p
- hsa-miR-103a-3p
- hsa-miR-122-5p
- hsa-miR-124-3p
- hsa-miR-125b-5p
- hsa-miR-1271-5p
- hsa-miR-128-3p
- hsa-miR-130b-3p
- hsa-miR-148b-3p
- hsa-miR-151a-5p
- hsa-miR-155-5p
- hsa-miR-16-5p
- hsa-miR-17-5p
- hsa-miR-192-5p
- hsa-miR-197-3p
- hsa-miR-19a-3p
- hsa-miR-19b-3p
- hsa-miR-215-5p
- hsa-miR-222-3p
- hsa-miR-223-3p
- hsa-miR-24-3p
- hsa-miR-26b-5p
- hsa-miR-30a-5p
- hsa-miR-320a-3p
- hsa-miR-324-3p
- hsa-miR-335-5p
- hsa-miR-34a-5p
- hsa-miR-423-3p
- hsa-miR-451a
- hsa-miR-484
- hsa-miR-615-3p
- hsa-miR-657
- hsa-miR-7-5p
- hsa-miR-9-5p
- hsa-miR-92a-1-5p
- hsa-miR-92a-3p
- hsa-miR-940

microRNA set: GO0030140 trans golgi network transport vesicle
